Set: Congenital myopathy with reduced type 2 muscle fibers ORPHA:544602
Species: Homo sapiens
Database: Enrichr library Orphanet Augmented 2021
Set type: genes associated with a disease
Resource: http://www.orphadata.org/

Genes (101):
ABRA ACTA1 ACTN2 ACTN3 AMPD1 APOBEC2 APOL5 ART1 ASB10 ASB15 ASB5 ATP1B4 ATP2A1 C10orf71 CA3 CACNA1S CACNG1 CASQ1 CASQ2 CAV3 CAVIN4 CDH15 CHRNA1 CHRND CKM
COX6A2 CSRP3 DES DHRS7C DUSP13B DUSP29 ENO3 FGF6 HJV HRC HSPB3 IDI2 KBTBD13 KLHL30 KLHL38 KLHL40 KLHL41 LBX1 LDB3 LMOD2 LMOD3 LRRC14B LRRC30 MSTN MYADML2
MYBPC1 MYBPC2 MYF5 MYF6 MYH1 MYH2 MYH4 MYH6 MYH7 MYH8 MYL1 MYL11 MYL2 MYL3 MYMK MYO18B MYOD1 MYOG MYOZ1 MYOZ2 NEB NRAP NT5C1A PGAM2 PPDPFL
PPP1R3A PRKAG3 RAPSN RPL7P3 SALL4P7 SGCA SGCG SLN SMCO1 SMPX SMYD1 SRL STYXL2 SYNPO2L TNNC1 TNNC2 TNNI1 TNNT3 TRDN TRIM54 TRIM63 UNC45B VGLL2 XIRP1 XIRP2
YIPF7
